Organism: Mus musculus
Source: Gene Ontology annotations
Aspect: biological process
Evidence codes: IDA direct assay; IEA electronic annotation; IMP mutant phenotype; ISO sequence orthology

Genes annotated directly (5):
- Abca2 (ATP-binding cassette, sub-family A member 2): involved in, ISO
- Ncstn (nicastrin): acts upstream of or within, IMP PMID:23826707
- Pawr (pro-apoptotic WT1 regulator): acts upstream of or within, IDA PMID:14627703
- Reck (reversion-inducing-cysteine-rich protein with kazal motifs): involved in, IMP PMID:33731436; IEA; ISO
- Soat1 (sterol O-acyltransferase 1): involved in, IEA; ISO

GO term: positive regulation of amyloid precursor protein biosynthetic process
Any process that activates or increases the frequency, rate or extent of the chemical reactions and pathways resulting in the formation of amyloid precursor protein (APP), the precursor of amyloid-beta.
Identifier: GO:0042986
Synonyms: positive regulation of amyloid precursor protein anabolism; positive regulation of amyloid precursor protein biosynthesis; positive regulation of amyloid precursor protein formation; positive regulation of amyloid precursor protein synthesis; positive regulation of APP biosynthesis; positive regulation of APP biosynthetic process
Parent terms: is a positive regulation of glycoprotein biosynthetic process; is a regulation of amyloid precursor protein biosynthetic process
Regulates: positively regulates amyloid precursor protein biosynthetic process
